Organism: Caenorhabditis elegans
Source: WormEnrichr library Anatomic Associations WormBase 2018
Set type: genes associated with an anatomical structure

Genes (122):
- cha-1 (Choline O-acetyltransferase)
- ace-2 (Carboxylic ester hydrolase)
- nubp-1 (Cytosolic Fe-S cluster assembly factor NUBP1 homolog)
- nlp-6 (Neuropeptide-Like Protein)
- sin-3 (Paired amphipathic helix protein sin-3)
- egl-4 (cGMP-dependent protein kinase;cGMP-dependent protein kinase egl-4)
- egl-43 (Zinc finger protein egl-43)
- klp-11 (Kinesin-like protein)
- F47G4.5 (Katanin_con80 domain-containing protein)
- dyf-18 (Protein kinase domain-containing protein)
- tba-6 (Tubulin alpha chain)
- igcm-1 (B-cell receptor CD22-like)
- unc-7 (Innexin;Innexin unc-7)
- ins-2 (putative insulin-like peptide beta-type 2)
- sox-2 (HMG box domain-containing protein;Transcription factor sox-2)
- pkc-2 (Protein kinase C;Protein kinase C-like 2)
- daf-25 (Dauer abnormal formation protein 25)
- ref-2 (Zinc finger transcription factor ref-2)
- cfi-1 (AT-rich interactive domain-containing protein cfi-1)
- mks-3 (Meckelin)
- inx-18 (Innexin)
- osm-5 (Intraflagellar transport protein 88 homolog)
- che-2 (WD_REPEATS_REGION domain-containing protein)
- C33A12.4 (TFIP11)
- dyf-13 (Intraflagellar transport protein 56 homolog)
- ifta-1 (Anaphase-promoting complex subunit 4-like WD40 domain-containing protein)
- flp-3 (TPLGTMRF-amide)
- gcy-19 (Guanylate cyclase)
- smp-2 (Sema domain-containing protein)
- cil-7 (CILiary localization)
- dyf-3 (Clusterin-associated protein 1 homolog)
- ins-5 (Putative insulin-like peptide beta-type 6)
- lst-1 (Lateral signaling target 1 protein)
- ins-22 (putative insulin-like peptide alpha-type 2)
- unc-9 (Innexin;Innexin unc-9)
- ins-7 (Insulin-like peptide 7;putative insulin-like peptide beta-type 4)
- ast-1 (Transcription factor ast-1)
- bbs-1 (BBSome complex member BBS1)
- des-2 (Acetylcholine receptor DES-2-like protein;Acetylcholine receptor subunit alpha-type des-2)
- ccpp-1 (Cytosolic carboxypeptidase 1)
- tub-1 (Tubby protein homolog 1)
- nphp-1 (Nephrocystin-1-like protein)
- tmem-17 (transmembrane 17 domain-containing protein)
- lys-1 (Lysozyme-like protein 1)
- osm-12 (BBSome complex member bbs-7)
- nhr-22 (Nuclear hormone receptor family member nhr-22)
- nphp-2 (ANK_REP_REGION domain-containing protein)
- nas-13 (Zinc metalloproteinase nas-13)
- F59G1.4 (LisH domain-containing protein;VQ domain-containing protein)
- lgc-55 (Ligand-Gated ion Channel)
- osm-9 (Ion transport domain-containing protein)
- bbs-8 (Tetratricopeptide repeat protein 8)
- tcl-2 (T-cell defective protein 2)
- inx-12 (Innexin-12)
- mksr-2 (B9 domain-containing protein 2)
- npr-1 (Neuropeptide receptor npr-1)
- deg-3 (Acetylcholine receptor subunit alpha-type deg-3)
- daf-1 (Cell surface receptor daf-1)
- nlp-11 (Neuropeptide-like peptide 11)
- osm-3 (Osmotic avoidance abnormal protein 3)
- dylt-2 (Tctex1 domain-containing protein 2)
- trpa-1 (Ion transport domain-containing protein;Transient receptor potential cation channel subfamily A member 1 homolog)
- ncr-1 (NPC intracellular cholesterol transporter 1 homolog 1)
- agr-1 (Agrin)
- dop-6 (G-protein coupled receptors family 1 profile domain-containing protein)
- srab-12 (Serpentine Receptor, class AB (class A-like))
- clhm-1 (Calcium homeostasis modulator protein)
- elp-1 (Echinoderm microtubule-associated protein-like elp-1;HELP domain-containing protein)
- tmem-231 (Transmembrane protein 231)
- lag-2 (Protein lag-2)
- aqp-6 (Aquaporin)
- daf-38 (G-protein coupled receptor daf-38)
- unc-17 (Vesicular acetylcholine transporter unc-17)
- snf-3 (Sodium- and chloride-dependent betaine transporter)
- klp-6 (Kinesin-like protein)
- kal-1 (WAP-type 'four-disulfide core)
- pnc-1 (nicotinamidase)
- dyf-5 (Serine/threonine-protein kinase dyf-5)
- arl-13 (ADP-ribosylation factor-like protein 13B)
- cho-1 (High-affinity choline transporter 1)
- ins-4 (putative insulin-like peptide beta-type 1)
- vps-35 (Vacuolar protein sorting-associated protein 35)
- ace-3 (Carboxylic ester hydrolase)
- ins-8 (INSulin related)
- che-13 (Intraflagellar transport protein che-13)
- hyls-1 (Centriolar and ciliogenesis-associated protein hyls-1;Hydrolethalus syndrome protein 1 homolog)
- nssp-59 (Protein quiver)
- dyf-11 (TRAF3-interacting protein 1)
- ins-3 (putative insulin-like peptide beta-type 3)
- unc-103 (Cyclic nucleotide-binding domain-containing protein;Potassium voltage-gated channel unc-103)
- arl-6 (ADP-ribosylation factor-like protein 6)
- bbs-5 (BBSome complex member bbs-5)
- kpc-1 (Furin-like protease kpc-1)
- daf-19 (RFX-like transcription factor daf-19)
- top-1 (DNA topoisomerase 1)
- nphp-4 (uncharacterized protein)
- efn-2 (Ephrin RBD domain-containing protein)
- ace-4 (Carboxylic ester hydrolase)
- npr-5 (G-protein coupled receptors family 1 profile domain-containing protein)
- mir-124 (ncRNA)
- jbts-14 (Transmembrane protein 237 homolog)
- kap-1 (Kinesin-associated protein)
- aqp-5 (AQuaPorin or aquaglyceroporin related)
- ins-23 (putative insulin-like peptide alpha-type 3)
- lgc-53 (Neur_chan_memb domain-containing protein)
- daf-37 (G-protein coupled receptor daf-37)
- daf-9 (3-ketosteroid oxygenase;Cytochrome P450)
- dyrb-1 (Dynein light chain roadblock)
- ins-6 (putative insulin-like peptide beta-type 5)
- eat-20 (Abnormal pharyngeal pumping eat-20)
- unc-5 (Netrin receptor unc-5)
- eat-4 (Major facilitator superfamily (MFS) profile domain-containing protein;putative vesicular glutamate transporter eat-4)
- bbs-2 (BBSome complex member bbs-2)
- djr-1.2 (Glutathione-independent glyoxalase DJR-1.2)
- sng-1 (Synaptogyrin homolog 1)
- mapk-15 (Mitogen-activated protein kinase 15)
- clc-6 (Clc-like protein)
- goa-1 (Guanine nucleotide-binding protein G(o) subunit alpha)
- egl-2 (Potassium voltage-gated channel protein eag)
- mec-6 (Mechanosensory abnormality protein 6)
- deg-1 (Degenerin deg-1)
- poml-1 (PON (paraoxonase) and MEC-6 Like)

Gene set: inner labial neuron(WBbt:0005117)
